# regulation of cell proliferation involved in tissue homeostasis

Organism: Macaca mulatta
Source: Gene Ontology annotations
Aspect: biological process
Evidence codes: ISS sequence or structural similarity

Any process that modulates the frequency, rate or extent of cell proliferation resulting in the maintenance of a steady-state number of cells within a tissue.

Genes annotated directly (1):
- SOX9 (SRY-box transcription factor 9): involved in, ISS

Identifier: GO:0060784
Parent terms: is a regulation of cell population proliferation; part of homeostasis of number of cells within a tissue
